Organism: Homo sapiens
Source: Gene Ontology annotations
Aspect: molecular function
Evidence codes: IBA biological aspect of ancestor; IDA direct assay; IEA electronic annotation; IMP mutant phenotype; IPI physical interaction; ISS sequence or structural similarity

Genes annotated directly (51):
- TP73 (tumor protein p73): enables, IPI with HMGB1 PMID:11748232
- ELOB (elongin B): enables, IPI with VHL PMID:7660122
- ZBTB16 (zinc finger and BTB domain containing 16): enables, IPI with RUNX1T1 PMID:10688654
- ESR1 (estrogen receptor 1): enables, IPI with LCOR (part of cellular response to estradiol stimulus) PMID:12535528
- NEK6 (NIMA related kinase 6): enables, IPI with CIRSR PMID:20873783
- SUZ12 (SUZ12 polycomb repressive complex 2 subunit): enables, IPI with LCOR PMID:29628311
- MTF2: enables, IPI with LCOR PMID:29628311
- RUNX1: enables, IPI with UniProtKB:P16371 PMID:9751710; IPI with TLE1 PMID:9751710
- SMAD3 (SMAD family member 3): enables, IPI with EID2 PMID:14612439
- CTNNB1 (catenin beta 1): enables, IPI with FLYWCH1 PMID:30097457
- WIZ (WIZ zinc finger): enables, IPI with LCOR PMID:29628311
- PER1 (period circadian regulator 1): enables, IBA
- EED (embryonic ectoderm development): enables, IPI with LCOR PMID:29628311
- PER2 (period circadian regulator 2): enables, IBA
- ZNF644 (zinc finger protein 644): enables, IPI with LCOR PMID:29628311
- LCOR: enables, IPI with CTBP2 PMID:29628311; IPI with CTBP1 PMID:29628311
- HDAC6 (histone deacetylase 6): enables, IPI with LCOR PMID:12535528
- CTBP2 (C-terminal binding protein 2): enables, IPI with LCOR PMID:29628311
- PBX1 (PBX homeobox 1): enables, IPI with PBXIP1 PMID:10825160
- TRAPPC2B (trafficking protein particle complex subunit 2B): enables, IPI with ENO1 PMID:11134351
- USP11 (ubiquitin specific peptidase 11): enables, IPI with LCOR PMID:29628311
- SIX3 (SIX homeobox 3): enables, IPI with TLE1 PMID:12441302; IPI with TLE5 PMID:12441302; IPI with UniProtKB:Q709D5 PMID:14973488; IEA
- HDAC3 (histone deacetylase 3): enables, IPI with BCOR PMID:10898795; IPI with LCOR PMID:12535528
- PER3 (period circadian regulator 3): enables, IBA
- CTBP1 (C-terminal binding protein 1): enables, IPI with LCOR PMID:29628311
- EZH2 (enhancer of zeste 2 polycomb repressive complex 2 subunit): enables, IPI with LCORL PMID:29628311; IPI with LCOR PMID:29628311
- ENO1 (enolase 1): enables, IPI with UniProtKB:P0DI82 PMID:11134351
- STK36 (serine/threonine kinase 36): enables, IDA PMID:10806483
- SMAD4 (SMAD family member 4): enables, IPI with EID2 PMID:14612439
- BCL6: enables, IPI with BCOR PMID:10898795
- TCF7L2: enables, IPI with MAD2L2 PMID:19443654
- THAP7 (THAP domain containing 7): enables, IDA PMID:15561719
- ZBTB7A (zinc finger and BTB domain containing 7A): enables, IDA PMID:20812024; IPI with NCOR1 PMID:20812024; IPI with NCOR2 PMID:20812024
- CNOT2: enables, IDA PMID:16712523
- HDAC1 (histone deacetylase 1): enables, IPI with BCOR PMID:10898795
- RUNX3: enables, IPI with TLE1 PMID:9751710
- HIF1A (hypoxia inducible factor 1 subunit alpha): enables, IPI with HIF1AN PMID:19071119
- STAT1: enables, IPI with CNOT7 (occurs in cytoplasm) PMID:23386060
- FAM89B (family with sequence similarity 89 member B): enables, ISS; IBA; IEA
- HDAC5 (histone deacetylase 5): enables, IPI with BCOR PMID:10898795
- EHMT2 (euchromatic histone lysine methyltransferase 2): enables, IPI with LCOR PMID:29628311; IEA
- NR1D1 (nuclear receptor subfamily 1 group D member 1): enables, IDA PMID:15761026; IMP PMID:18006707
- ELOC (elongin C): enables, IPI with VHL PMID:7660122
- PHF1 (PHD finger protein 1): enables, IPI with LCOR PMID:29628311
- LEF1 (lymphoid enhancer binding factor 1): enables, IPI with TLE1 PMID:9751710
- HDGF (heparin binding growth factor): enables, IPI with CTBP1 PMID:19162039
- ETS1: enables, IDA (has input DAXX) PMID:10698492
- HES1: enables, IEA
- PHF12 (PHD finger protein 12): enables, IEA
- RORA (RAR related orphan receptor A): enables, IPI with NCOR1 PMID:9328355
- EHMT1 (euchromatic histone lysine methyltransferase 1): enables, IPI with LCOR PMID:29628311; IEA

GO term: transcription corepressor binding
Binding to a transcription corepressor, a protein involved in negative regulation of transcription via protein-protein interactions with transcription factors and other proteins that negatively regulate transcription. Transcription corepressors do not bind DNA directly, but rather mediate protein-protein interactions between repressing transcription factors and the basal transcription machinery.
Identifier: GO:0001222
Parent terms: is a transcription coregulator binding
